Set: GOBP_CYTOCHROME_COMPLEX_ASSEMBLY
Species: Homo sapiens
Database: MSigDB 2026.2.Hs, GO biological process
Description: cytochrome complex assembly
Exact source: GO:0017004

Members (46):
- BCS1L (BCS1 ubiquinol-cytochrome c reductase complex chaperone)
- CEP89 (centrosomal protein 89)
- CMC1 (C-X9-C motif containing 1)
- COA1 (cytochrome c oxidase assembly factor 1)
- COA3 (cytochrome c oxidase assembly factor 3)
- COA4 (cytochrome c oxidase assembly factor 4 homolog)
- COA5 (cytochrome c oxidase assembly factor 5)
- COA6 (cytochrome c oxidase assembly factor 6)
- COA7 (cytochrome c oxidase assembly factor 7)
- COA8 (cytochrome c oxidase assembly factor 8)
- COX10 (cytochrome c oxidase assembly factor heme A:farnesyltransferase COX10)
- COX11 (cytochrome c oxidase copper chaperone COX11)
- COX14 (cytochrome c oxidase assembly factor COX14)
- COX15 (cytochrome c oxidase assembly factor COX15)
- COX16 (cytochrome c oxidase assembly factor COX16)
- COX17 (cytochrome c oxidase copper chaperone COX17)
- COX18 (cytochrome c oxidase assembly factor COX18)
- COX19 (cytochrome c oxidase assembly factor COX19)
- COX20 (cytochrome c oxidase assembly factor COX20)
- CYBA (cytochrome b-245 alpha chain)
- FASTKD3 (FASTK mitochondrial RNA regulator 3)
- FXN (frataxin)
- HCCS (holocytochrome c synthase)
- LYRM7 (LYR motif containing 7)
- MT-CO3 (mitochondrially encoded cytochrome c oxidase III)
- OCIAD2 (OCIA domain containing 2)
- PET100 (PET100 cytochrome c oxidase chaperone)
- PET117 (PET117 cytochrome c oxidase chaperone)
- PNKD (PNKD metallo-beta-lactamase domain containing)
- SCO1 (synthesis of cytochrome C oxidase 1)
- SCO2 (synthesis of cytochrome C oxidase 2)
- SLC25A33 (solute carrier family 25 member 33)
- SLC25A46 (solute carrier family 25 member 46)
- SMIM20 (small integral membrane protein 20)
- STMP1 (short transmembrane mitochondrial protein 1)
- SURF1 (SURF1 cytochrome c oxidase assembly factor)
- TIMM21 (translocase of inner mitochondrial membrane 21)
- TMEM223 (transmembrane protein 223)
- TTC19 (tetratricopeptide repeat domain 19)
- UQCC1 (ubiquinol-cytochrome c reductase complex assembly factor 1)
- UQCC2 (ubiquinol-cytochrome c reductase complex assembly factor 2)
- UQCC3 (ubiquinol-cytochrome c reductase complex assembly factor 3)
- UQCC4 (ubiquinol-cytochrome c reductase complex assembly factor 4)
- UQCC5 (ubiquinol-cytochrome c reductase complex assembly factor 5)
- UQCC6 (ubiquinol-cytochrome c reductase complex assembly factor 6)
- UQCRFS1 (ubiquinol-cytochrome c reductase, Rieske iron-sulfur polypeptide 1)
